# Leiomyosarcoma of uterus

Organism: Homo sapiens
Source: DisGeNET, all sources
Class: Neoplastic Process

Score 0.1 to 0.3 (16):
- FH (fumarate hydratase)
- TP53 (tumor protein p53)
- AKT1 (AKT serine/threonine kinase 1)
- APC (APC regulator of Wnt signaling pathway)
- BUB1 (BUB1 mitotic checkpoint serine/threonine kinase)
- BUB1B (BUB1 mitotic checkpoint serine/threonine kinase B)
- CTNNB1 (catenin beta 1)
- DCC (DCC netrin 1 receptor)
- EP300 (EP300 lysine acetyltransferase)
- FGFR3 (fibroblast growth factor receptor 3)
- NRAS (NRAS proto-oncogene, GTPase)
- PIK3CA (phosphatidylinositol-4,5-bisphosphate 3-kinase catalytic subunit alpha)
- SRC (SRC proto-oncogene, non-receptor tyrosine kinase)
- AXIN2 (axin 2)
- DLC1 (DLC1 Rho GTPase activating protein)
- FLCN (folliculin)

Score below 0.1, mostly text-mined (55):
MED12, BRCA1, FSD1, FSD1L, ACTB, AR, BCL2, CALD1, CBR1, CCNE1, CD38, CDKN2A, CKS2, CTAG1B, DAXX, DES, ATN1, ERBB2, ESR1, GAGE7, GRN, HGFAC, HTC2, MAGEA1, MAGEA3,
MAGEA4, MDM2, PGR, PPARG, PSMB9, PTEN, SDC1, SMARCB1, SPINT1, TOP2A, HMGA2, SPINT2, SMUG1, GAGE12I, ZNF654, HHAT, ANKRD36B, CTAG1A, MIR140, MIR191, MIR7-1, MIR7-2, MIR7-3, GAGE12G, GAGE12C,
GAGE12B, GAGE12E, GAGE12F, GAGE12D, H3P10

UMLS: C0280631
